Organism: Homo sapiens
Source: Harmonizome dataset GeneRIF Biological Term Annotations
Set type: biological term
Association: gene-biological term associations from literature-supported statements describing functions of genes
Measurement: association by literature curation

Genes (40):
EID1 SP2 GLI1 PRMT5 TGFB1 CYP2D6 TP53 AR VCP VDR CREBZF NR1H3 PCK1 CYP7A1 SMAD3 MIR141 HDC CDKN1A KAT2A SIN3A TCF3 MDM2 NR0B1 PRKCE DNMT1
PPARGC1A CYP19A1 EGR1 ASPSCR1 NR1H4 ESRRG NR5A2 RELA BMP2 HNF4A PTGS2 APOC3 KLF6 NR0B2 SCT

Gene list: shp
